# Camurati-Engelmann disease

Organism: Rattus norvegicus
Source: Rat Genome Database disease ontology annotations
Evidence codes: ISO sequence orthology; ISS sequence or structural similarity

An osteosclerosis characterized by the cortical thickening of the diaphyses of the long bones.

Genes annotated directly (3):
- Col9a3 (collagen type IX alpha 3 chain): ISO from ClinVar PMID:28492532
- Tgfb1 (transforming growth factor, beta 1): ISO from CTD; ISO from ClinVar PMID:10973241
- Mitf (melanocyte inducing transcription factor): ISS from MouseDO

Further genes annotated to more specific terms (1):
Tgfb2

Identifier: DOID:4997
Synonyms: CAEND; Camurati-Engelmann syndrome; CED; diaphyseal dysplasia; diaphyseal hyperostosis; Engelman's disease
Parent terms: is a monogenic disease; is a osteochondrodysplasia; is a osteosclerosis
Child terms with annotated genes: Camurati-Engelmann disease 1 (1); Camurati-Engelmann disease 2 (1); Progressive Diaphyseal Dysplasia 1 (1)
